Relations of Homo sapiens SMR3A in curated interaction databases, through Pathway Commons

SMR3A interacts with KRTAP19-3 (IntAct/BioGRID) [PMID 32296183]; KRTAP8-1 (IntAct/BioGRID) [PMID 32296183]; TRIM68 (IntAct/BioGRID) [PMID 28514442, 33961781]; VMAC (IntAct/BioGRID) [PMID 26186194, 28514442, 33961781]; WWOX (IntAct/BioGRID) [PMID 32296183]; WWP2 (IntAct/BioGRID) [PMID 32296183].